# lysophosphatidylethanolamine acyltransferase activity

Organism: Bos taurus
Source: Gene Ontology annotations
Aspect: molecular function
Evidence codes: IEA electronic annotation

Catalysis of the transfer of acyl groups from an acyl-CoA to lysophosphatidylethanolamine.

Genes annotated directly (1):
- LPGAT1 (lysophosphatidylglycerol acyltransferase 1): enables, IEA

Identifier: GO:0071618
Parent terms: is a lysophospholipid acyltransferase activity
